Organism: Homo sapiens
Source: DisGeNET, all sources
Class: Neoplastic Process

Score below 0.1, mostly text-mined (8):
ANXA2, CDH3, CDH15, TNC, TP53, CADM1, MIR217, MIR96

Disease: Pancreatic Intraepithelial Neoplasia-1
UMLS: C1333869
